Organism: Homo sapiens
Source: Harmonizome dataset GeneRIF Biological Term Annotations
Set type: biological term
Association: gene-biological term associations from literature-supported statements describing functions of genes
Measurement: association by literature curation

Genes (7):
CHEK1, PLAU, TNF, ATAD5, PCNA, HSPA8, NBN

Gene set: factories
